# GO0071364 cellular response to epidermal growth factor stimulus

Organism: Homo sapiens
Source: miEAA, miRWalk GO mature

microRNAs (38):
hsa-let-7b-5p, hsa-miR-1-3p, hsa-miR-101-3p, hsa-miR-10a-5p, hsa-miR-124-3p, hsa-miR-125b-5p, hsa-miR-138-5p, hsa-miR-143-3p, hsa-miR-145-5p, hsa-miR-148b-3p, hsa-miR-149-3p, hsa-miR-181a-5p, hsa-miR-182-5p, hsa-miR-183-5p, hsa-miR-185-5p, hsa-miR-18a-3p, hsa-miR-1914-3p, hsa-miR-193b-3p, hsa-miR-199a-5p, hsa-miR-203a-3p, hsa-miR-204-5p, hsa-miR-205-5p, hsa-miR-26b-5p, hsa-miR-302a-3p, hsa-miR-302b-3p,
hsa-miR-302c-3p, hsa-miR-302d-3p, hsa-miR-30c-5p, hsa-miR-335-5p, hsa-miR-338-3p, hsa-miR-34a-5p, hsa-miR-451a, hsa-miR-545-3p, hsa-miR-630, hsa-miR-744-3p, hsa-miR-9-5p, hsa-miR-92a-3p, hsa-miR-96-5p
